# peptidyl-serine phosphopantetheinylation

Organism: Candida tropicalis MYA-3404
Source: Gene Ontology annotations
Aspect: biological process
Evidence codes: IEA electronic annotation

The phosphopantetheinylation of peptidyl-serine to form peptidyl-O-phosphopantetheine-L-serine.

Genes annotated directly (1):
- LYS5 (holo-): acts upstream of or within, IEA

Identifier: GO:0018070
Parent terms: is a protein phosphopantetheinylation
